# eNOS (NOS3) Activation via Prostaglandin E2 and Histamine

Organism: Homo sapiens
Source: Enrichr library Elsevier Pathway Collection
Set type: genes taking part in a curated pathway
Resource: http://www.transgene.ru/disease-pathways/

Genes (12):
TRPV1, NOS3, PRKD1, PLCB1, HRH1, GNAS, GNAQ, PRKCH, CAMK2A, PTGER2, AKAP13, ITPR1
